processes
Homo sapiens, Harmonizome dataset GeneRIF Biological Term Annotations

Set type: biological term
Association: gene-biological term associations from literature-supported statements describing functions of genes
Measurement: association by literature curation

Genes (1014):
ABCA1, ABCB1, ABCC11, ABCC2, ABCC4, ABL1, ABL2, ACE, ACHE, ACKR3, ACTB, ACTN1, ACTR2, ACTR3, ADAM12, ADAM17, ADAM9, ADCYAP1, ADHFE1, ADIPOQ, ADIPOR1, ADIPOR2, ADRB1, ADRB2, AEN,
AFDN, AGAP2, AGO2, AGT, AHI1, AHR, AHSG, AICDA, AIFM1, AIP, AIRE, AKT1, ALDH3B1, ALKBH4, AMOT, AMOTL1, ANGPT1, ANGPT2, ANK3, ANKRD2, ANPEP, ANXA6, API5, APOBEC3A, APOBEC3B,
APOBEC3G, APOE, APP, AQP1, AQP2, AQP4, AR, ARAP3, ARFGAP1, ARFGEF1, ARHGDIA, ARHGEF25, ARL8B, ARNT, ARRB1, ARRB2, ARTN, ASGR1, ASS1, ATG5, ATM, ATP13A2, ATP7B, ATRAID, ATRX,
AVPR2, AXIN1, B2M, B4GALT1, BACE1, BACH1, BAG3, BAK1, BAX, BCHE, BCL2, BCL2L1, BCL2L11, BCLAF1, BDNF, BECN1, BICD1, BID, BIRC2, BIRC3, BIRC5, BIRC6, BLM, BLMH, BMF,
BMP1, BMP4, BRAF, BRCA1, BRCA2, BRD4, BSG, BTG2, BTK, C1RL, C3, CA2, CACNA1C, CACNA1H, CACYBP, CADM1, CALB2, CALM1, CALM2, CAMK4, CARD8, CARTPT, CASP2, CASP3, CASP5,
CASP8, CASP9, CAST, CAT, CAV1, CAV3, CBX1, CCL15, CCL17, CCL19, CCL2, CCL3, CCN2, CCNB1, CCND1, CCNE1, CCNG2, CCR1, CCR2, CCR5, CCS, CD164, CD1E, CD247, CD38,
CD40, CD40LG, CD44, CD9, CD96, CD99, CDC14B, CDC25C, CDC37, CDC42, CDH1, CDH13, CDH2, CDH5, CDK1, CDK2, CDK5R1, CDKN1A, CDKN1B, CDKN2A, CEACAM1, CEBPB, CEBPD, CEP192, CERT1,
CETP, CFL1, CFTR, CHAF1A, CHAT, CHCHD4, CHD1L, CHD7, CHEK2, CHFR, CHI3L1, CHIT1, CHRDL2, CHRNA3, CHRNA7, CHRNB2, CIB1, CLCN3, CLDN1, CLIC3, CLMP, CLN3, CLN6, CLOCK, CMA1,
CMIP, CMYA5, COL17A1, COL1A1, COL2A1, COL3A1, COLEC11, COMT, COPA, CORO1C, CP, CPB2, CREB1, CRISPLD2, CRP, CRYAB, CSF2, CSNK2B, CSRP3, CST3, CTCF, CTNNB1, CTSK, CUL3, CUL4A,
CX3CR1, CXCL10, CXCL12, CXCL14, CXCL16, CXCL2, CXCL8, CXCR1, CXCR2, CXCR3, CXCR4, CXCR6, CYLD, CYP19A1, CYP1B1, CYP27A1, CYP2A6, CYP2D6, CYP2U1, CYSLTR1, DAG1, DAXX, DBN1, DBNL, DCK,
DCLRE1C, DCN, DDR1, DDR2, DEFA1, DEFA3, DEFB103B, DIO2, DKC1, DLL1, DLX3, DMBT1, DMD, DNAAF4, DNM2, DOCK7, DOCK8, DPP4, DRD1, DRD2, DRD4, DSCAM, DSTN, DTNA, DUSP3,
DUSP7, DYM, DYRK1A, E2F1, EBAG9, ECE1, EDN1, EDNRB, EGF, EGFR, EGLN2, EGR3, EIF2S1, EIF5A, EIF6, ELAVL1, ENDOG, ENPP2, EP300, EPAS1, EPHA1, EPM2A, EPS15, ERBB2, ERBB4,
ERCC1, ERCC4, ERCC6, ERN1, ERVW-1, ESPL1, ESR1, ESR2, ETFB, ETS1, ETV6, EZH2, EZR, F13A1, F13B, F2, F2R, F2RL1, F3, F7, FABP7, FADS1, FADS2, FAM161A, FAM20A,
FANCC, FAP, FAS, FASLG, FASN, FBN1, FBXW7, FCAR, FCER1A, FERMT1, FGF2, FGF23, FGF7, FGF8, FGFR2, FGG, FIS1, FKBP1A, FLG, FLG2, FLI1, FLNA, FLT1, FLT3, FMNL1,
FN1, FNBP1, FOXA1, FOXA2, FOXO1, FOXP2, FPR2, FPR3, FURIN, FXN, G6PD, GADD45B, GAS6, GATA1, GATA2, GATA6, GC, GCSAM, GDF11, GDF15, GDF5, GFAP, GGA3, GH1, GHR,
GHRL, GHSR, GJB6, GLIPR2, GLTP, GLUD1, GNA12, GNE, GON4L, GPR17, GPX1, GPX4, GREM1, GRIA2, GRIN2B, GRIN3B, GRK2, GSK3A, GSK3B, GSTM1, H3-3A, HABP2, HAS1, HBEGF, HDGF,
HFE, HGF, HIF1A, HIP1, HLA-B, HLA-C, HLA-DRB1, HLA-G, HMGA2, HMGB1, HMOX1, HNMT, HNRNPD, HNRNPL, HOMER1, HOXC9, HPSE, HRH2, HSF1, HSP90AA1, HSPA2, HSPB1, HSPB8, HTR1A, HTR7,
HTT, ICAM1, ID1, ID3, IFNA1, IGF1, IGF1R, IGF2BP3, IGFBP3, IKZF1, IL10, IL13, IL17A, IL1B, IL1RAP, IL2, IL25, IL5, IL6, ILK, INHA, INHBA, INPP5D, INS, INSR,
IQGAP1, IRF5, IRS2, ISL1, ITGA2, ITGA4, ITGA5, ITGA6, ITGA9, ITGAV, ITGAX, ITGB1, ITGB2, ITGB3, ITGB4, ITPR1, ITPR3, JAK2, JUN, KAT5, KAT8, KAZN, KCNJ8, KCNN4, KCNQ1,
KCNQ2, KCNQ3, KDR, KIAA1191, KIF1C, KL, KLF1, KLF3, KLF6, KLK6, KLRC1, KLRD1, KMT2A, KRAS, KRIT1, KRT7, L1CAM, LARP6, LCK, LCN2, LEP, LEPR, LGALS1, LGALS3, LGALS8,
LIMS1, LOX, LOXL4, LPA, LTA, LTF, LYST, MADD, MAGI1, MAP2, MAP2K7, MAPK1, MAPK3, MAPK8, MAPT, MASP1, MBL2, MCL1, MCOLN1, MCTS1, MDC1, MEN1, MEP1A, MEP1B, MET,
MFAP4, MGMT, MGP, MIA, MIA3, MICA, MICB, MIF, MIR1-1, MIR100, MIR128-1, MIR132, MIR134, MIR146A, MIR155, MIR16-1, MIR184, MIR203A, MIR21, MIR224, MIR23B, MIR26A1, MIR571, MIR652, MIR99A,
MLC1, MLH3, MLLT3, MMACHC, MMP1, MMP11, MMP14, MMP19, MMP2, MMP23A, MMP23B, MMP26, MMP7, MMP9, MORC2, MPO, MPST, MPZ, MS4A12, MSH5, MSI1, MSTN, MT1A, MT1E, MTA1,
MTCH2, MTDH, MTHFR, MTNR1B, MTOR, MUC1, MUL1, MUS81, MYC, MYH3, MYH9, MYO1A, MYO1B, MYO1C, NADK2, NAMPT, NBN, NCAM1, NCBP1, NCF4, NCK1, NCOA3, NDRG2, NEDD9, NEK2,
NEK9, NELFCD, NES, NEU1, NEU3, NFASC, NFE2L2, NFKB1, NHLRC1, NLRP3, NLRX1, NOD2, NOS1, NOS2, NOS3, NOVA1, NOX5, NPC1, NPM1, NPSR1, NPY2R, NQO2, NR1H3, NR1H4, NR1I3,
NR2C2, NR3C1, NRG1, NRG3, NRTN, NRXN1, NRXN3, NTRK2, NUPR1, OLFM3, OLFML2A, OLFML3, OLIG1, OLIG2, OLR1, OPA1, OPRM1, OR2AT4, OSM, OXT, OXTR, PAFAH1B1, PAK4, PAPPA, PARD6A,
PARD6B, PARK7, PARP1, PATL1, PAX2, PAX6, PCM1, PCMT1, PCNA, PCSK5, PCSK6, PDCD4, PDCD5, PDCD6IP, PDE3A, PDE4A, PDE4B, PDGFB, PDGFD, PDGFRB, PDIA3, PDLIM2, PDPN, PDX1, PEA15,
PEBP1, PECAM1, PER2, PF4, PF4V1, PHB1, PHB2, PHF1, PI3, PIK3CA, PIM1, PKD2, PKP3, PLA2G10, PLA2G4A, PLA2G4E, PLAG1, PLAU, PLAUR, PLD2, PLEK, PLEKHH2, PLG, PLK1, PLOD2,
PLP2, PLTP, PMCH, PNKP, POC1A, POC1B, POLH, PON1, PPARA, PPARG, PPARGC1A, PPIA, PPM1D, PPP1CA, PPP1CB, PPP1CC, PPP1R10, PPP2R2B, PRDX2, PRDX6, PREP, PREX1, PRG2, PRKACA, PRKCB,
PRKCI, PRKD1, PRL, PRLR, PRND, PRNP, PROKR2, PSCA, PSEN1, PSIP1, PSMB8, PSMC5, PSPN, PTEN, PTGES3, PTGS1, PTGS2, PTH1R, PTHLH, PTK2B, PTN, PTPN13, PTPN22, PTPRC, PTX3,
PUM2, PVR, PXN, RAC1, RAD51D, RAD52, RAF1, RALGPS1, RAN, RANBP9, RASL11B, RBBP8, RBM4, RD3, RECK, RELA, RET, REV1, RGN, RHOA, RHOB, RHOD, RIPK1, RLN1, RMDN3,
RMI1, RNASE3, RND3, RNF213, ROCK1, RORA, RPA1, RPA4, RTN4, RUNX1, RUNX2, RUVBL2, RXRA, RYR2, S100A4, S100A8, S100A9, S100B, S1PR1, SAA1, SAR1B, SART3, SBDS, SCARB1, SCGN,
SDC4, SDCBP, SELE, SELL, SELP, SELPLG, SENP6, SERPINA5, SERPINB13, SERPINB5, SERPINE1, SF3B2, SF3B4, SFPQ, SGK1, SH2B3, SH3KBP1, SHC1, SHH, SIRT1, SIRT3, SKI, SLC11A2, SLC17A5, SLC18A2,
SLC19A2, SLC22A8, SLC25A5, SLC29A1, SLC2A1, SLC30A8, SLC34A2, SLC38A8, SLC3A1, SLC51A, SLC51B, SLC6A1, SLC6A3, SLC6A4, SLC9A3, SLCO3A1, SLCO5A1, SMAD7, SMARCA2, SMARCA4, SMARCAL1, SMARCC1, SMN1, SNAI1, SNAP25,
SNAPIN, SNCA, SNRNP70, SNX17, SOCS3, SOD1, SOD2, SOD3, SOX2, SP1, SP100, SPART, SPECC1, SPHKAP, SPINK7, SPINT1, SPN, SPOP, SPP1, SPRR2A, SPRY2, SPRY4, SPTAN1, SQSTM1, SRC,
SREBF1, SREBF2, SRFBP1, SRGN, ST13, ST14, STAB1, STARD5, STAT1, STAT3, STING1, STMN1, STX8, SULT1A3, SUMO1, SUMO2, SUMO3, SWAP70, TACC1, TACR1, TACR2, TAF1, TAF15, TAGLN, TAL1,
TARDBP, TBK1, TBX5, TCERG1, TEFM, TEK, TERF2, TERT, TFAM, TFAP2A, TFAP2C, TFAP4, TFF1, TGFB1, TGFBI, TGFBR2, TGM1, TGM2, THBS1, THG1L, TIMP1, TJP1, TK1, TLR2, TLR3,
TLR4, TLR8, TM4SF5, TMF1, TMPRSS11D, TNC, TNF, TNFRSF10B, TNFRSF11B, TNFRSF1A, TNFSF10, TNFSF11, TNFSF12, TNFSF14, TNFSF15, TNIP1, TNK2, TNNI3, TOP1, TOP3A, TOX4, TP53, TP63, TPD52, TPH2,
TPI1, TPM1, TPM3, TPPP3, TREM1, TRIB3, TRPC3, TRPC6, TRPM2, TRPM8, TRPV1, TRRAP, TSPO, TTR, TUBB2B, TXN, TXN2, TYK2, TYMP, UBA1, UBD, UBE2I, UBE4A, UCHL1, UCP2,
UFD1, UNC119, USP28, UTS2, UTS2B, VAMP4, VAMP7, VASH1, VAV1, VCAM1, VCL, VCP, VEGFA, VEGFC, VHL, VIM, VTCN1, VWF, WAS, WDR82, WEE1, WFDC2, WIPF1, WNT5A, WRN,
WT1, WWC1, WWOX, XBP1, YAP1, YBX1, ZAR1, ZBTB16, ZBTB2, ZBTB7A, ZC3H12A, ZFHX3, ZFP36, ZNF804A
